FEZF1 (FEZ family zinc finger 1)
Homo sapiens, ChEA3 tissue library, lung

Content: genes co-expressed with the factor in samples of this tissue

Co-expressed genes (300):
RP1-302G2.5, CPLX3, OGDHL, HTR3E, AC152010.1, DRD2, HMX2, SCRT2, DPYSL5, GNG13, MTCO2P12, SH2D6, SOBP, CTNNA2, KCNJ4, RCOR2, OLIG1, PSD2, MYBPC2, ANO7, SYNDIG1, POU4F1, KCNA2, CDK5R2, PIMREG,
KCNH2, RP11-635O16.1, AZGP1P1, NOXO1, PDZD4, COL11A2, XKR7, HMX3, LZTS1, POU2AF2, HPCA, ATG5, AASDHPPT, SEPTIN3, IGSF21, MYT1, HS6ST3, PDSS2, COL9A3, NCAM1, CHAT, TMEM151B, CCDC92B, RP11-1109M24.7, CRMP1,
RGS13, SLC18A3, PDE2A, GJC3, B4GALNT4, LRRC56, KCNC1, GPC2, RP4-604G5.3, RSPO4, HRH3, SLC8A2, STMN3, SLIT1, PRAME, HEPACAM2, TMPRSS5, SRPK3, NHLH1, EMILIN3, RASD2, CCDC188, FNDC5, CRHR1, BRSK2,
HOXC4, CNPY1, KIF1A, GRM2, ADORA1, KLHDC8A, IGKV2OR2-10, TFDP1, NYAP1, RAB39A, SPSB4, ARNT2, RBFOX1, CAMKV, ACTL6B, LRRC14B, NXPH4, L1CAM, ARHGEF19, MCF2L, TNNI1, TMEM121B, EFNA3, TSPOAP1, DLAT,
MAGEA9B, IL17RB, MAPK8IP1, CYP4F27P, CBLN1, OR14A16, NKX2-4, DLGAP3, RP11-169D4.4, KCNQ4, SCRT1, MARCKSL1, GOLGA7B, RBM38, AP006294.2, KIF5C, DEFA6, DGKZ, RTN4R, SAP25, MAPK8IP2, SEMA6C, EN2, FAM222A, CPLX1,
PDIA2, MEX3A, TUBB2B, ESPN, CNR1, CNIH2, NKAIN1, NEFH, ISM2, RP11-555K2.2, LARGE2, AZGP1, USP28, TMEM74, LYPLA1, PGBD4P5, RP11-834C11.12, NRTN, SOWAHA, CELSR3, DSCAML1, TRPM5, LOC102724560, IGLV11-55, CBFA2T2,
POU2F3, CACNA1B, SCG3, RUNDC3A, AC245015.1, RGS8, MPP2, RP3-359N14.1, CDH22, NCAN, NKAPD1, WSCD1, BRSK1, STMN4, PSD, PLCXD3, HES6, HOXA10, HLA-DPB2, ADGRB2, HOXA9, PLEKHG5, MT3, RIMS3, CNP,
TMPRSS6, MTRES1, TMEM198, OLIG2, RAC3, GNG4, QRSL1, DPYSL3, MSANTD4, NEUROD6, KCNQ2, ANKRD13B, SSTR3, SCAMP5, RPL5P19, KRTAP5-1, HOXC9, RIMBP2, PODXL2, KMT5C, GPR6, LINGO1, BTBD17, SYT7, LMAN1L,
RIPPLY2, AVPR2, GAL3ST3, SLC67A1, SPINDOC, ATOH1, KIF5A, FOXO6, SNAP91, SRCIN1, HDAC2, SLC29A1, CBFA2T3, ACKR3, SV2B, VSTM2B, EBF3, BMP7, CRACD, FBLL1, CHRNB2, MACROD1, APBA2, UTS2R, HMGB3P13,
ASCL2, ZBTB12, FAR2P4, ATP2B2, BAHCC1, NTN3, INA, HOXC5, OVOL3, UNC13A, PLEKHG4B, CLPSL2, SPIB, FBXO41, CALHM1, ATP1A3, EPHA8, TMEFF1, PAQR4, ADAM22, PLEKHB1, FOXN4, WNK2, JAG2, ATP8A2,
SOX9, CAMKK1, ACAP3, ASPNAT, INSM1, BMX, SPTBN2, ELAVL2, MAGEA12, CELF3, USP41P, IGHVII-78-1, LSM14B, RASSF6, CENPV, CHST8, HOXD3, FBXL16, POU3F2, CKB, DGKI, SCGB1D2, IGSF8, HOXC6, MADD,
NRXN2, MNX1, VWA5B2, SNRNP200, CABP7, TSHZ1, AVIL, UBE2QL1, RP11-566K11.2, ZW10, SS18L1, ELMOD1, TAMALIN, MACROH2A2, CCDC14, CDC25B, ARHGAP20, TIGD3, SUGP2, PLEKHA6, CDK5R1, PRR36, DNAJC6, TFAP2E, NAALADL1
